# some die during larval stage (part 3 of 3)

Organism: Drosophila melanogaster
Source: FlyBase phenotype annotations (phenotypic class, or the anatomical structure affected)
Aspect: phenotypic class

A phenotype of a population that is the death of a significant proportion of animals in that population during the larval stage.

Genes whose perturbation gives this phenotype, continued:
- l(3)63Ab: l(3)63Ab<1> (recessive) PMID:1916243; l(3)63Ab<2> (recessive) PMID:1916243; l(3)63Ab<3> (recessive) PMID:1916243; 1 more
- RpL5: RpL5<2d1> (recessive) PMID:15520262
- l(1)7Dj: l(1)7Dj<3> (recessive) PMID:2499512
- bun: bun<A-211B> (recessive) PMID:18226226; bun<00255> (recessive) PMID:9549054; bun<A-149B> (recessive) PMID:18226226
- l(3)SG58 (lethal (3) SG58): l(3)SG58<1> (recessive) PMID:2498166
- l(3)SG11: l(3)SG11<1> (recessive) PMID:2498166
- l(3)62Bh: l(3)62Bh<3> (recessive) PMID:2511069; l(3)62Bh<1> (recessive) PMID:2511069; l(3)62Bh<4> (recessive) PMID:2511069; 2 more
- puf: puf<A459> PMID:24173801
- Nedd8: Nedd8<AN024> (recessive) PMID:12231629
- Tps1: Tps1<k08903> (recessive) PMID:11719513
- l(1)10Bg: l(1)10Bg<1>; l(1)10Bg<4> (maternal effect) PMID:6479445; l(1)10Bg<4> (recessive) PMID:2499512
- Tm1: Tm1<02299> (recessive) PMID:8635457
- l(1)G0307: l(1)G0307<G0307>
- l(2)46Cn (lethal (2) 46Cn): l(2)46Cn<97-16> PMID:11810242
- IntS4: IntS4<G0095>
- l(1)G0011: l(1)G0011<G0011>
- Gmap: Gmap<G0168>
- Ubx (Ultrabithorax): Ubx<Ubx-Plac61> (recessive) PMID:7828822
- l(3)67BDl: l(3)67BDl<1> PMID:3136051
- l(3)S000903: l(3)S000903<S000903> (recessive); l(3)S000903<S000903> (recessive) PMID:9409831
- sav: sav<shrp-2> (recessive) PMID:12421711; sav<shrp-4> (recessive) PMID:12421711; sav<shrp-5> (recessive) PMID:12421711; 3 more
- l(3)68Ab: l(3)68Ab<1> (recessive) PMID:3082712
- Inx2: Inx2<G0118>; Inx2<G0059>; Inx2<G0036>; 2 more
- Dscam1: Dscam1<3.31.8> (recessive) PMID:17851526; Dscam1<10.27.25> (recessive) PMID:17851526
- Pex1: Pex1<1> PMID:21669930; Pex1<s4868> (recessive) PMID:21669930
- mge: mge<B10> (recessive) PMID:10978288
- alphaSnap: αSnap<P2> (recessive) PMID:15102912
- ash1: ash1<17> (recessive) PMID:8725238; ash1<7F> PMID:31540973; ash1<4> (recessive) PMID:8725238
- l(3)S063218: l(3)S063218<S063218> (recessive)
- noc: noc<35Ba-1> (recessive) PMID:8289824; noc<35Ba-3> (recessive) PMID:8289824; noc<35Ba-2> (recessive) PMID:8289824; 1 more
- botv: botv<103> PMID:14998928
- l(3)S005818: l(3)S005818<S005818> (recessive) PMID:9409831
- Dbct (Dihydrolipoamide branched chain transacylase E2): Dbct<Δ> PMID:32680850; Dbct<Δ> PMID:39838082
- Rme-8: Rme-8<2> (recessive) PMID:8045382; Rme-8<1> (recessive) PMID:8045382
- msl-1: msl-1<γ216> (male) PMID:8288132; msl-1<γ269> (male) PMID:8288132
- Tis11: Tis11<G0124>
- msl-2: msl-2<1> (male) PMID:8288132
- Nipped-B: Nipped-B<292.1> (recessive) PMID:10353901; Nipped-B<4> (recessive) PMID:10353901; Nipped-B<407> (recessive) PMID:10353901; 1 more
- l(3)F24: l(3)F24<1> (recessive) PMID:108154
- l(1)18Fa: l(1)18Fa<2> (recessive) PMID:2499512
- rasp: rasp<m47> (recessive) PMID:2498166
- l(3)67BDd: l(3)67BDd<1> PMID:3136051
- l(2)45Af: l(2)45Af<1> PMID:10732682
- l(3)S007631: l(3)S007631<117> PMID:12376110
- Hrb27C: Hrb27C<10280> (recessive) PMID:9372958; Hrb27C<02647> (recessive) PMID:9372958; Hrb27C<rF680> (recessive) PMID:9372958
- Cap-G: Cap-G<K3> (recessive) PMID:15514062
- l(3)3450-N: l(3)3450-N<I5> (recessive)
- hop: hop<2> (dominant) PMID:8314084; hop<Tum> (heat sensitive) PMID:7729418; hop<Tum.Act5C> PMID:7729418; 2 more
- Sdc: Sdc<23> PMID:16254604
- l(1)TK135: l(1)TK135<1> (recessive) PMID:1516819
- disco: disco<1> PMID:19756755; disco<1656> PMID:19756755
- Su(H): Su(H)<8> (recessive) PMID:10662650
- l(2)60Cd: l(2)60Cd<B151> (recessive) PMID:2127581; l(2)60Cd<C606> (recessive) PMID:2127581; l(2)60Cd<B160> (recessive) PMID:2127581
- l(2)60Df: l(2)60Df<B326> (recessive) PMID:2127581
- Drice: Drice<Δ1> PMID:22351928
- l(3)S096507b: l(3)S096507b<S096507b> (recessive) PMID:9409831
- Atg1: Atg1<Δ3D> (germline clone) PMID:21151027
- alc: alc<Ad2> PMID:10732682; alc<1> (recessive) PMID:8045382
- l(3)S004624: l(3)S004624<S024533> (recessive) PMID:9409831; l(3)S004624<S047522> (recessive)
- Myb: Myb<el1> (recessive) PMID:14761981; Myb<el2507> (recessive) PMID:14761981
- Mmp1: Mmp1<2> PMID:19196956; Mmp1<2> PMID:20513443; Mmp1<Q112stop> PMID:19196956; 2 more
- RyR: RyR<Y4452X> PMID:10732682
- Mipp2: Mipp2<G0050>; Mipp2<G0303>
- Fit1: Fit1<Δ161>
- schlank: schlank<G0489>; schlank<G0163>; schlank<G0349>; 3 more
- CG18135 (uncharacterized protein): CG18135<MZ4CM3> PMID:38957808
- l(3)mbt: l(3)mbt<ts1> (recessive, heat sensitive) PMID:8507589
- cm: cm<5> (recessive) PMID:2499512
- l(1)rp2: l(1)rp2<1>
- rdx: rdx<88Aa-1> (recessive) PMID:2498166
- l(3)SzB90Cm: l(3)SzB90Cm<S059213> (recessive) PMID:9409831; l(3)SzB90Cm<S059213> (recessive)
- Psi (P-element somatic inhibitor): Psi<v16> (recessive) PMID:11782446
- l(3)S067304: l(3)S067304<S067304> (recessive) PMID:9409831
- l(4)102CDm: l(4)102CDm<1> (recessive) PMID:4208793; l(4)102CDm<1> (recessive)
- fl(2)d: fl(2)d<1> (recessive, heat sensitive) PMID:1551580; fl(2)d<2> (recessive) PMID:1551580
- l(2)44Fi (lethal (2) 44Fi): l(2)44Fi<1> PMID:10732682
- CycE: CycE<05206> (recessive) PMID:9271122; CycE<k05007> PMID:12730292
- Dronc: Dronc<30> PMID:15922568; Dronc<11> PMID:15922568; Dronc<51> PMID:15922568
- eRF3: eRF3<LR16> (recessive) PMID:14573473
- Rab2: Rab2<Δ1> PMID:29940804
- sqh: sqh<AX3> (recessive) PMID:9412474
- LanB1: LanB1<28a> PMID:19906841
- pnt: pnt<T9> (recessive) PMID:8244007; pnt<S060807a> (recessive) PMID:9409831; pnt<S060807a> (recessive) PMID:9409832; 3 more
- l(1)dd9 (lethal (1) discs degenerate 9): l(1)dd9<1> (recessive) PMID:2498166; l(1)dd9<1> (recessive) PMID:2499512
- l(1)2Ac: l(1)2Ac<1> (recessive) PMID:2499512
- orion: orion<G0193>; orion<G0327>
- l(2)45Bb: l(2)45Bb<1> (recessive) PMID:8045382
- Mybbp1A: Mybbp1A<6> PMID:2503417; Mybbp1A<6>; Mybbp1A<1> (recessive) PMID:2503417
- eff: eff<mer1> (recessive) PMID:11732091
- l(1)G0458: l(1)G0458<G0458>
- pan: pan<13a> (recessive) PMID:5569209; pan<13a> (recessive) PMID:4208793; pan<13a> (recessive); 4 more
- l(1)2Bk: l(1)2Bk<1> (recessive) PMID:2499512
- l(1)G0020 (lethal (1) G0020): l(1)G0020<G0020>
- intro: intro<9> (recessive) PMID:2499511
- Bsg: Bsg<k13638> (recessive) PMID:15928045; Bsg<06243> (recessive) PMID:15928045
- CrebA: CrebA<wR84> (recessive) PMID:9006079; CrebA<wR83> (recessive) PMID:9006079; CrebA<03576> (recessive) PMID:9006079; 4 more
- l(3)S023825: l(3)S023825<S023839> (recessive); l(3)S023825<S023826> (recessive); l(3)S023825<S023826> (recessive) PMID:9409831; 7 more
- PolG1: PolG1<4> (recessive) PMID:10581287; PolG1<2> (recessive) PMID:10581287; PolG1<3> (recessive) PMID:10581287; 1 more
- l(3)S147114: l(3)S147114<S147114> (recessive)
- ct: ct<K> (recessive) PMID:1821846; ct<L39> (recessive) PMID:8375652
- Snr1 (Snf5-related 1): Snr1<R3> (recessive) PMID:7579694; Snr1<01319> (recessive) PMID:7579694
- fray: fray<r3> (recessive) PMID:11163267; fray<07551> (recessive) PMID:9549054; fray<r2> (recessive) PMID:11163267; 1 more
- RPA3: RPA3<G0241>
- eIF2α: eIF2α<X1> (recessive) PMID:8244005
- polo: polo<2> (recessive) PMID:9914376; polo<2> PMID:1660828; polo<S132408> (recessive) PMID:11352929; 1 more
- Dna2: Dna2<lS> (recessive) PMID:2498166
- l(2)45Bc: l(2)45Bc<2> (recessive) PMID:8045382; l(2)45Bc<1> (recessive) PMID:8045382
- l(3)R350: l(3)R350<1> PMID:825718
- l(3)R200: l(3)R200<1> (recessive) PMID:825718
- l(1)3Bc: l(1)3Bc<2> (recessive) PMID:2499512; l(1)3Bc<3> (recessive) PMID:4631596; l(1)3Bc<2> (recessive) PMID:4631596
- usp::Cten\Usp-1: usp::Cten\Usp-1<d-c> PMID:11105053
- l(3)S002302: l(3)S002302<S012311> (recessive); l(3)S002302<S025247> (recessive); l(3)S002302<S008136> (recessive) PMID:9409831; 1 more
- Ankle2: Ankle2<G0222>
- l(3)R52: l(3)R52<1> PMID:825718
- l(1)G0212: l(1)G0212<G0212>
- l(1)2Bn: l(1)2Bn<5> (recessive) PMID:2499512
- l(3)R78: l(3)R78<1> PMID:825718
- l(1)G0437: l(1)G0437<G0437>
- l(3)13m-320: l(3)13m-320<1> (recessive) PMID:2498166
- Scim24: Scim24<1> (recessive) PMID:11290718
- qm: qm<L14.4> (recessive) PMID:9611212
- l(1)ds8 (lethal (1) discs small 8): l(1)ds8<1> (recessive) PMID:2498166
- l(4)102CDo: l(4)102CDo<1> (recessive) PMID:4208793; l(4)102CDo<1> (recessive)
- l(3)S093614: l(3)S093614<S093614> (recessive) PMID:9409831
- Parp1: Parp1<CH1> (recessive) PMID:12183365
- l(1)ds9 (lethal (1) discs small 9): l(1)ds9<1> (recessive) PMID:2498166
- Sac1: Sac1<2> PMID:22042447; Sac1<1> PMID:22042447
- sauf: sauf<60> (recessive)
- ND-ACP: ND-ACP<1303> (recessive) PMID:14663523
- l(3)62Bc (lethal (3) 62Bc): l(3)62Bc<1> (recessive) PMID:2511069; l(3)62Bc<3> (recessive) PMID:2511069; l(3)62Bc<2> (recessive) PMID:2511069
- B52: B52<R2> (recessive) PMID:7565780; B52<ED> (recessive) PMID:7565780; B52<28> (recessive) PMID:7935465
- DENR: DENR<KO> PMID:32938929
- Tango1: Tango1<2L3443> PMID:29138315
- l(3)S094503: l(3)S094503<S094503> (recessive)
- snRNA:U1:95Cc (small nuclear RNA U1 at 95C c): snRNA:U1:95Cc<Δ> PMID:37917726
- gwl: gwl<180> PMID:22649080
- l(1)G0296: l(1)G0296<G0296>
- l(3)S103914b: l(3)S103914b<S103914b> (recessive) PMID:9409831
- C3G: C3G<MS> PMID:20209136
- Clamp (Chromatin-linked adaptor for MSL proteins): Clamp<2> PMID:27995349
- l(3)87Eg: l(3)87Eg<S061617> (recessive); l(3)87Eg<S061617> (recessive) PMID:9409831
- l(3)S126801 (lethal (3) S126801): l(3)S126801<S126801> (recessive) PMID:9409831
- mbo: mbo<2> (recessive) PMID:10921908; mbo<1> (recessive) PMID:10921908
- juv: juv<G17> (recessive) PMID:1551578; juv<14C> (recessive) PMID:1551578; juv<5E> (recessive) PMID:1551578; 1 more
- porin: porin<Rev8> (recessive) PMID:20110367
- l(1)10Eb: l(1)10Eb<1> PMID:6479445; l(1)10Eb<1> (recessive) PMID:2499512
- AGO1: AGO1<k00208> (recessive) PMID:9491068
- babo: babo<3> (recessive) PMID:8045382; babo<4> (recessive) PMID:8045382; babo<6> PMID:10732682; 2 more
- mir-1003: mir-1003<KO> (recessive) PMID:25535920
- l(1)G0129: l(1)G0129<G0129>
- l(3)S084307b: l(3)S084307b<S084307b> (recessive) PMID:9409831
- Hpd: Hpd<KO2> (nutrition conditional) PMID:38165175
- l(4)102CDn: l(4)102CDn<1> (recessive); l(4)102CDn<3> (recessive) PMID:4208793; l(4)102CDn<1> (recessive) PMID:4208793; 3 more
- Eaat1: Eaat1<SM2> PMID:20980602; Eaat1<SM2> PMID:31318331; Eaat1<SM1> PMID:20980602
- Atg18a: Atg18a<KG03090> (recessive)
- l(3)S104210a: l(3)S104210a<S104210a> (recessive) PMID:9409831
- l(3)SG23: l(3)SG23<1> (recessive) PMID:2498166
- Lam: Lam<P> PMID:17565385
- l(1)G0004: l(1)G0004<G0004>; l(1)G0004<G0005>
- hyd: hyd<1> (recessive, heat sensitive) PMID:402295; hyd<14> PMID:7958417; hyd<1> (recessive) PMID:2498166; 1 more
- pita: pita<k14408> PMID:16369566; pita<1> (recessive) PMID:14704173; pita<3> (recessive) PMID:14704173
- l(1)G0186: l(1)G0186<G0186>
- BckdhB: Bckdhb<Δ> PMID:39838082
- Polr2A: Polr2A<1> (recessive) PMID:2499512
- l(3)S113105 (lethal (3) S113105): l(3)S113105<S113105> (recessive) PMID:9409831
- l(3)S068111b: l(3)S068111b<S068111b> (recessive) PMID:9409831
- l(1)air4: l(1)air4<1> (recessive) PMID:1907895
- l(3)S093108a: l(3)S093108a<S093108a> (recessive)
- l(3)3450-G (lethal (3) 3450-G): l(3)3450-G<H2> (recessive)
- Traf4: Traf4<ex1> PMID:14585960
- l(3)S027335b: l(3)S027335b<S027335b> (recessive) PMID:9409831
- ATP7: ATP7<ΔP17> PMID:18321764
- l(3)S099504: l(3)S099504<S099504> (recessive)
- rept: rept<35> PMID:16087886; rept<35> (recessive) PMID:11080158
- Np: Np<W> (recessive) PMID:8045382
- l(1)3Bf: l(1)3Bf<6> (recessive) PMID:4631596; l(1)3Bf<7> (recessive) PMID:4631596; l(1)3Bf<5> (recessive) PMID:4631596; 1 more
- l(3)F55: l(3)F55<1> (recessive) PMID:108154
- Hsc70-3: Hsc70-3<G0292>; Hsc70-3<G0102>; Hsc70-3<G0111>; 1 more
- l(4)102ABd: l(4)102ABd<3> (recessive) PMID:4208793; l(4)102ABd<3> (recessive)
- Cul3 (Cullin 3): Cul3<gft4> (recessive) PMID:15511641; Cul3<d577> (recessive) PMID:15511641; Cul3<gft1> (recessive) PMID:15511641
- l(2)60Dd: l(2)60Dd<B150> (recessive) PMID:2127581
- l(3)F34: l(3)F34<1> (recessive) PMID:108154
- Rok: Rok<2> (recessive) PMID:11301004
- l(3)S001620a: l(3)S001620a<S001620a> (recessive) PMID:9409831
- S(CycE[JP])2.8: S(CycE<JP>)2.8<E6S19> (recessive) PMID:15454540; S(CycE<JP>)2.8<E6S4> (recessive) PMID:15454540
- milou: milou<k13910> (recessive) PMID:10225996
- InR: InR<35> (recessive) PMID:11390358
- sd-9: sd-9<28> (recessive) PMID:14504225
- l(3)62Da: l(3)62Da<1> (recessive) PMID:2511069
- Zfrp8: Zfrp8<SM206> (recessive) PMID:17522156
- l(1)10Bc: l(1)10Bc<12> (recessive) PMID:2499512; l(1)10Bc<2>
- S(CycE[JP])42S33: S(CycE<JP>)42S33<42S33> (recessive) PMID:15454540
- Fas2: Fas2<EB112> (recessive) PMID:8893022; Fas2<eB78> (recessive) PMID:1913818; Fas2<EB112> (recessive) PMID:1913818; 2 more
- PIG-Q: PIG-Q<9e2-10> (recessive) PMID:8244005
- l(3)S015012: l(3)S015012<S015012> (recessive) PMID:9409831; l(3)S015012<S015012> (recessive)
- l(1)G0302: l(1)G0302<G0302>
- grh: grh<hs.PA> PMID:8248145; grh<NΔ447.hs> PMID:8248145
- l(1)14Cc: l(1)14Cc<XR36> (rescuable maternal effect) PMID:8244005; l(1)14Cc<XR44> (rescuable maternal effect) PMID:8244005; l(1)14Cc<XR30> (rescuable maternal effect) PMID:8244005; 3 more
- l(3)S067309: l(3)S067309<S067309> (recessive) PMID:9409831
- PolD1: PolD1<I10> (recessive) PMID:8601490
- l(3)S100209: l(3)S100209<S100209> (recessive) PMID:9409831
- glu: glu<k06821a>
- Su(var)3-7: Su(var)3-7<P9> (rescuable maternal effect) PMID:15579693
- l(3)SG84: l(3)SG84<1> (recessive) PMID:2498166
- fey: fey<1> (recessive)
- l(1)2Fb: l(1)2Fb<3> (recessive) PMID:6437900; l(1)2Fb<5> (recessive) PMID:6437900; l(1)2Fb<1> (recessive) PMID:6437900; 1 more
- eRF1: eRF1<KY7> (recessive) PMID:14573473
- l(3)S073002a: l(3)S073002a<S073002a> (recessive) PMID:9409831; l(3)S073002a<S138210> (recessive) PMID:9409831
- l(2)45ABb: l(2)45ABb<1> (recessive) PMID:8045382; l(2)45ABb<2> PMID:10732682
- dlt: dlt<S059504> (recessive) PMID:10102271; dlt<dre1> PMID:14667407; dlt<N1> PMID:14667407
- l(1)G0320 (lethal (1) G0320): l(1)G0320<G0320>
- Su(z)12: Su(z)12<3> (recessive) PMID:11546753; Su(z)12<4> (recessive) PMID:11546753; Su(z)12<2> (recessive) PMID:11546753; 1 more
- Prp16: Prp16<G0103>
- l(2)k08634: l(2)k08634<k08634> PMID:8224829
- l(1)G0115: l(1)G0115<G0115>
- l(3)S084507b: l(3)S084507b<S084507b> (recessive) PMID:9409831
- l(3)SG60: l(3)SG60<1> (recessive) PMID:2498166
- l(3)S078708: l(3)S078708<S078708> (recessive) PMID:9409831
- Gmd: Gmd<H78> PMID:17212657
- l(3)R102: l(3)R102<1> PMID:825718
- Bcat: Bcat<Δ> PMID:39838082
- Lpt: Lpt<1> PMID:22569554
- l(1)G0279: l(1)G0279<G0279>
- l(3)67BDf: l(3)67BDf<1> PMID:3136051
- l(3)S146607b: l(3)S146607b<S146607b> (recessive) PMID:9409831
- l(1)10Fa: l(1)10Fa<6> (recessive) PMID:2499512
- Gsc (Goosecoid): Gsc<05341> (recessive) PMID:8670808
- Nacalpha: Nacα<04329> (recessive) PMID:8978055
- Pka-C1 (Protein kinase, cAMP-dependent, catalytic subunit 1): Pka-C1<B10> (recessive) PMID:8352940
- Egm: Egm<1>; Egm<k14708>
- l(3)S044422: l(3)S044422<S044422> (recessive) PMID:9409831
- prod: prod<AA> (recessive) PMID:14871887; prod<k08810> (recessive) PMID:9009204; prod<k08810> PMID:8224829; 1 more
- eIF4E1: eIF4E1<S091912> (recessive); eIF4E1<S100413> (recessive); eIF4E1<S058711> (recessive); 7 more
- vir: vir<4> (female) PMID:8575302; vir<7> (female) PMID:8575302; vir<5> (female) PMID:8575302; 3 more
- mod(mdg4): mod(mdg4)<L3101> (recessive) PMID:11973303; mod(mdg4)<02> (recessive) PMID:10790390; mod(mdg4)<03852> (recessive) PMID:11973303; 2 more
- l(1)1Fc: l(1)1Fc<6> (recessive) PMID:2499512
- l(1)16Fa: l(1)16Fa<2215> (recessive) PMID:2116353
- l(3)S125015b: l(3)S125015b<S125015b> (recessive) PMID:9409831
- Ubc7: Ubc7<59-7> (recessive) PMID:10880487; Ubc7<60-7> (recessive) PMID:10880487; Ubc7<52-13> (recessive) PMID:10880487; 2 more
- l(3)S023549: l(3)S023549<S023549> (recessive); l(3)S023549<S090101> (recessive)
- l(3)S030305: l(3)S030305<S030305> (recessive) PMID:9409831
- blot: blot<M51> PMID:10433833
- Trxr1: Trxr1<Δ1> (recessive) PMID:11525742; Trxr1<Δ1> (recessive) PMID:11796729; Trxr1<Δ2> (recessive) PMID:11796729
- l(3)S134415b: l(3)S134415b<S134415b> (recessive) PMID:9409831
- l(3)R260: l(3)R260<1> (recessive) PMID:825718
- l(1)1Ad: l(1)1Ad<4> (recessive) PMID:2499512
- l(3)S080906: l(3)S080906<S080906> (recessive); l(3)S080906<S080906> (recessive) PMID:9409831
- l(1)G0254: l(1)G0254<G0254>
- scrib: scrib<63S15> (recessive) PMID:15454540
- l(1)7Ca: l(1)7Ca<1> (recessive) PMID:2499512
- l(3)SG57: l(3)SG57<1> (recessive) PMID:2498166
- l(2)k07403: l(2)k07403<k07403> (recessive) PMID:9491068
- Scim25: Scim25<1> (recessive) PMID:11290718
- Eip63E: Eip63E<81> (recessive)
- l(3)S069805: l(3)S069805<S069805> (recessive)
- sd-14: sd-14<9> (recessive) PMID:14504225
- abg: abg<T232> (recessive) PMID:1551578
- Atg101: Atg101<6h> PMID:30760524
- Ddx56 (DEAD-box helicase 56): Ddx56<19Ff-2> (recessive) PMID:2499512
- rtet: rtet<07086> (recessive) PMID:8978055
- Syt1: Syt1<AD4> (recessive) PMID:8100740; Syt1<AD1> (recessive) PMID:8100740; Syt1<AD1> (recessive) PMID:8613752; 4 more
- Smn: Smn<f05960> (recessive) PMID:18791638; Smn<f01109> (recessive) PMID:17353360; Smn<B> (recessive) PMID:18923150; 5 more
- Glys: Glys<8> PMID:30918052
- l(3)S057115b: l(3)S057115b<S057115b> (recessive) PMID:9409831
- Ns3: Ns3<A60> (recessive) PMID:2499512; Ns3<VE795> PMID:6479445
- l(3)S042834a: l(3)S042834a<S042834a> (recessive) PMID:9409831
- l(1)2Ce: l(1)2Ce<1> (recessive) PMID:2499512; l(1)2Ce<1> (recessive) PMID:3928431
- l(3)S045602: l(3)S045602<S045602> (recessive)
- slmo: slmo<Δ69m1> PMID:14673704
- l(3)67BDc: l(3)67BDc<1> PMID:3136051
- Mhc: Mhc<2> (recessive) PMID:8045933
- l(3)S091306: l(3)S091306<S091306> (recessive) PMID:9409831
- l(1)G0143: l(1)G0143<G0143>
- l(1)G0024: l(1)G0024<G0024>
- l(3)S050116b: l(3)S050116b<S050116b> (recessive) PMID:9409831
- Mad: Mad<B1> (recessive) PMID:8681796
- brk (brinker): brk<Δ3RCM> PMID:24086079
- l(1)11Eb: l(1)11Eb<7> (recessive) PMID:2499512
- l(3)S084204b: l(3)S084204b<S084204b> (recessive) PMID:9409831
- ttm50 (tiny tim 50): ttm50<IE2> PMID:17435247
- l(2)k00224: l(2)k00224<k00224> (recessive) PMID:9491068
- l(3)S101804 (lethal (3) S101804): l(3)S101804<S101804> (recessive); l(3)S101804<S101804> (recessive) PMID:9409831
- l(3)S097907a: l(3)S097907a<S097907a> (recessive); l(3)S097907a<S018301b> (recessive) PMID:9409831
- trol (terribly reduced optic lobes): trol<G0019>; trol<d11> PMID:1551575; trol<G0021>; 1 more
- l(3)SG28: l(3)SG28<1> (recessive) PMID:2498166
- l(1)air14: l(1)air14<1> (recessive) PMID:1907895
- jumu: jumu<05264> (recessive) PMID:10940625; jumu<D631> (recessive) PMID:10940625; jumu<03676> (recessive) PMID:10940625; 1 more
- l(3)S061207: l(3)S061207<S122612> (recessive); l(3)S061207<S061207> (recessive); l(3)S061207<S067110> (recessive)
- l(3)S145710a: l(3)S145710a<S106710> (recessive); l(3)S145710a<S047906> (recessive)
- l(3)F51 (lethal (3) F51): l(3)F51<1> (recessive) PMID:108154
- pHCl-2: pHCl-2<pTV-Cherry> (recessive) PMID:32269334
- Grip91: Grip91<1> (recessive) PMID:11124805; Grip91<1> (recessive) PMID:2498166
- sd-1: sd-1<17> (recessive) PMID:14504225; sd-1<14> (recessive) PMID:14504225; sd-1<8> (recessive) PMID:14504225
- dom: dom<14> (recessive) PMID:11262242
- l(2)60Db: l(2)60Db<A163> (recessive) PMID:2127581
- peo: peo<2723> PMID:8056304; peo<1527> PMID:8056304
- l(3)S139101: l(3)S139101<S139101> (recessive) PMID:9409831
- l(1)G0116: l(1)G0116<G0116>
- Taf6: Taf6<XS-922> (recessive) PMID:11564865
- l(1)G0090: l(1)G0090<G0090>
- l(3)S007902: l(3)S007902<S007902> (recessive) PMID:9409831
- Smr: Smr<G0361>
- l(3)87Cc: l(3)87Cc<2> (recessive) PMID:17248986; l(3)87Cc<3> (recessive) PMID:17248986
- bt: bt<l-k> (recessive) PMID:7844153; bt<l-b> (recessive) PMID:7844153
- l(3)SzB90Cn: l(3)SzB90Cn<S135707> (recessive)
- l(3)S063602: l(3)S063602<S063602> (recessive)
- l(2)60Dg: l(2)60Dg<D96> (recessive) PMID:2127581
- l(1)G0280 (lethal (1) G0280): l(1)G0280<G0280>
- l(3)S093501b: l(3)S093501b<S093501b> (recessive) PMID:9409831
- l(1)v451: l(1)v451<1> (maternal effect) PMID:6479445
- l(1)TK128: l(1)TK128<1> (recessive) PMID:1516819
- Msp300: Msp300<5prime> PMID:18820478; Msp300<compl> PMID:18820478; Msp300<sz75> PMID:16337624
- Dp: Dp<a5> (recessive) PMID:9271122
- mgg: mgg<3X> (recessive) PMID:1551578; mgg<8C> (recessive) PMID:1551578
- Antp: Antp<5> (recessive) PMID:3098627; Antp<Ns-rvC8> (recessive) PMID:3098627; Antp<18> (recessive) PMID:3098627; 3 more
- Dlw: Dlw<1> (recessive) PMID:7600982
- AMPKalpha (AMP-activated protein kinase alpha subunit): AMPKα<3> PMID:20862213
- l(1)G0132: l(1)G0132<G0132>
- soba: soba<5a1> (recessive) PMID:7498742
- soz: soz<1> (recessive) PMID:2499511; soz<1> (recessive) PMID:2499512; soz<2> (recessive) PMID:2499511
- l(3)S044823: l(3)S044823<S044823> (recessive) PMID:9409831
- salm: salm<32FP-5> PMID:10525348
- Eogt: Eogt<Δ7.4> PMID:22158438; Eogt<Δ34.2> PMID:22158438
- l(1)7Aa: l(1)7Aa<2> (recessive) PMID:2499512
- l(3)S015110b: l(3)S015110b<S015110b> (recessive) PMID:9409831
- l(2)45Ab: l(2)45Ab<2> (recessive) PMID:8045382; l(2)45Ab<1> (recessive) PMID:8045382
- RpS3A: RpS3A<57g> (recessive); RpS3A<57g> (recessive) PMID:4208793
- l(3)R142: l(3)R142<1> PMID:825718
- l(3)62Bj: l(3)62Bj<1> (recessive) PMID:2511069
- cana: cana<k07716> (recessive) PMID:10893249
- l(3)3450-L: l(3)3450-L<D1> (recessive)
- Chi: Chi<e5.5> (recessive) PMID:8913756; Chi<g1> (recessive) PMID:8913756; Chi<k04405> PMID:9334334
- E(bx): E(bx)<Nurf301-3> (recessive) PMID:16264191; E(bx)<2> (recessive); E(bx)<Nurf301-5> (recessive) PMID:16264191; 5 more
- l(4)102CDc: l(4)102CDc<1> (recessive); l(4)102CDc<5> (recessive); l(4)102CDc<5> (recessive) PMID:4208793; 4 more
- crm: crm<7> (recessive) PMID:2499512
- l(1)G0449: l(1)G0449<G0449>
- VAChT (Vesicular acetylcholine transporter): VAChT<2> (recessive) PMID:10640324
- eEF1gamma: eEF1γ<A70> (recessive) PMID:19841092
- ogre: ogre<1> (recessive) PMID:3918900; ogre<1> (recessive) PMID:2499512; ogre<4> (recessive) PMID:3918900; 1 more

Further genes annotated to more specific terms (237):
ab, Adck1, Adsl, Adss, ago, Alr, Aos1, apn, Apoltp, APP-BP1, Arl1, Atac2, ATP6AP2, ave, BaraB, bon, Brms1, BRWD3, Btk, Ca-beta, Caf1-55, car, cbt, Ccdc56, Cdc45,
Cdk8, Cds, CG13392, CG16935, CG2021, CG2747, CG33228, CG6066, Chchd3, CIAPIN1, conv, Coq2, cpa, crc, CRIF, CSN8, Ctps, Cul4, Cyt-c-p, dally, DCP2, DCTN1-p150, Ddc, defl, Desat1,
Dg, Diedel, Dis3, dsb, EC497, EC666, Echs1, Ehbp1, eIF3e, eIF4EHP, EloC, emb, en, EndoGI, ewg, fbl, Fer1HCH, Fer2LCH, frc, fwe, fzr, garz, Gas41, Gmer, gny,
Gp93, Hand, heix, HipHop, Hph, Hr4, Hsc20, Hsp60C, hyx, IKKepsilon, Irp-1A, jigr1, Kat60, KdelR, Kdm2, Khc, kibra, krz, l(2)dtl, l(3)72Fa, l(3)ED220-2, l(3)L1M, l(3)R18, l(3)R4, l(3)R70,
l(3)R73, LanB2, lic, Lk6, lolal, LTV1, lute, lwr, Madm, Marf, mats, Mcr, MED15, MED6, mEFG1, Megf8, mesh, MetRS-m, moi, mol, mop, mora, mRpL55, MTF-1, mtg,
mthl5, mtm, nau, nclb, nero, Nle, Nmnat, nom, nompC, not, Npc1a, Ns2, nsl1, Nuak, NUCB1, Oatp74D, Opa1, Optix, Orc6, pasha, Pcyt1, pds5, Pex5, Pgcl, ple,
Polr2D, Polr2I, ppan, Ppat-Dpck, Ppcdc, Ppcs, prc, Prosalpha6, Prp38, Pxn, Rae1, RagC-D, Rbf, Rexo5, RNaseMRP:RNA, RPA2, RpL12, sals, sano, sau, scf, Scox, SdhA, Sec15, Sec23,
Sec24CD, Sec8, Sfmbt, SMC1, Snoo, so, sov, SPARC, SREBP, ssp, stj, Sumo, Suv3, Synd, Syx18, Syx7, Taf3, Taf4, Tango11, Tao, Tap42, Tbcb, Tbp, TBPH, Tctp,
temp, Tgi, TH1, ThrRS, Tif-IA, Tom70, Top2, tpr, Treh, Trf2, tup, Uba5, unc-104, unc-45, Upf1, Upf2, uri, ush, Usp5, Utx, ver, Vha68-2, VhaSFD, Vhl, vib,
vnc, Vps35, wapl, wcy, wda, woc, wol, wrm2, Xbp1, Yeti, Zdhhc8, ZnT63C

Identifier: FBcv:0002023
Parent terms: is a increased mortality during development
Child terms with annotated genes: majority die during larval stage (110); some die during first instar larval stage (130); some die during second instar larval stage (97); some die during third instar larval stage (112)
